# urea cycle

Organism: Xenopus laevis
Source: Gene Ontology annotations
Aspect: biological process
Evidence codes: IEA electronic annotation; ISS sequence or structural similarity

The sequence of reactions by which arginine is synthesized from ornithine, then cleaved to yield urea and regenerate ornithine. The overall reaction equation is NH3 + CO2 + aspartate + 3 ATP + 2 H2O = urea + fumarate + 2 ADP + 2 phosphate + AMP + diphosphate.

Genes annotated directly (1):
- ass1.L (argininosuccinate synthase 1 L homeolog): acts upstream of or within, ISS; IEA

Genes annotated directly: acts upstream of or within, IEA (4):
- arg1.L (arginase 1 L homeolog)
- arg2.L (arginase 2 L homeolog)
- arg2.S (arginase 2 S homeolog)
- otc.S (ornithine transcarbamylase S homeolog)

Identifier: GO:0000050
Synonyms: ornithine cycle; urea biosynthesis; urea biosynthetic process
Parent terms: is a biosynthetic process; is a urea metabolic process
